# fatty acid biosynthetic process (GO:0006633)

Organism: Mus musculus
Source: miEAA, GO Annotations indirect mature

microRNAs (81):
- mmu-let-7e-5p
- mmu-miR-103-3p
- mmu-miR-105
- mmu-miR-107-3p
- mmu-miR-1195
- mmu-miR-1199-5p
- mmu-miR-124-3p
- mmu-miR-126a-5p
- mmu-miR-129-5p
- mmu-miR-135a-5p
- mmu-miR-135b-5p
- mmu-miR-155-5p
- mmu-miR-15a-5p
- mmu-miR-181a-5p
- mmu-miR-1843a-5p
- mmu-miR-185-5p
- mmu-miR-1894-5p
- mmu-miR-1896
- mmu-miR-1906
- mmu-miR-1912-3p
- mmu-miR-1927
- mmu-miR-1938
- mmu-miR-1954
- mmu-miR-1955-3p
- mmu-miR-1964-5p
- mmu-miR-207
- mmu-miR-223-3p
- mmu-miR-24-3p
- mmu-miR-26a-5p
- mmu-miR-291a-3p
- mmu-miR-294-3p
- mmu-miR-295-3p
- mmu-miR-297a-5p
- mmu-miR-298-5p
- mmu-miR-29a-3p
- mmu-miR-302a-3p
- mmu-miR-302b-3p
- mmu-miR-302d-3p
- mmu-miR-3086-3p
- mmu-miR-3089-5p
- mmu-miR-3100-3p
- mmu-miR-3110-5p
- mmu-miR-329-3p
- mmu-miR-331-5p
- mmu-miR-343
- mmu-miR-345-3p
- mmu-miR-3473a
- mmu-miR-362-3p
- mmu-miR-425-5p
- mmu-miR-466d-5p
- mmu-miR-466f-3p
- mmu-miR-466h-5p
- mmu-miR-466i-5p
- mmu-miR-466j
- mmu-miR-466k
- mmu-miR-466l-5p
- mmu-miR-466m-5p
- mmu-miR-466n-5p
- mmu-miR-466q
- mmu-miR-467b-5p
- mmu-miR-467f
- mmu-miR-470-5p
- mmu-miR-5098
- mmu-miR-5123
- mmu-miR-5125
- mmu-miR-5135
- mmu-miR-532-3p
- mmu-miR-541-5p
- mmu-miR-542-3p
- mmu-miR-544-3p
- mmu-miR-546
- mmu-miR-669c-3p
- mmu-miR-669m-5p
- mmu-miR-695
- mmu-miR-709
- mmu-miR-712-5p
- mmu-miR-7a-5p
- mmu-miR-7b-5p
- mmu-miR-804
- mmu-miR-882
- mmu-miR-9-5p
